extrinsic apoptotic signaling pathway
Xenopus laevis, Gene Ontology annotations

The series of molecular signals in which a signal is conveyed from the cell surface to trigger the apoptotic death of a cell. The pathway starts with either a ligand binding to a cell surface receptor, or a ligand being withdrawn from a cell surface receptor (e.g. in the case of signaling by dependence receptors), and ends when the execution phase of apoptosis is triggered.

Identifier: GO:0097191
Synonyms: extrinsic apoptotic pathway; extrinsic apoptotic signalling pathway
Parent terms: is a cell surface receptor signaling pathway; is a apoptotic signaling pathway
Child terms with annotated genes: extrinsic apoptotic signaling pathway via death domain receptors (4)
Aspect: biological process
Evidence codes: ISS sequence or structural similarity

Genes annotated directly (1):
- rnf41.S (ring finger protein 41 S homeolog): acts upstream of or within, ISS

Further genes annotated to more specific terms (4):
casp8ap2.L casp8ap2.S faslg.L faslg.S
